protein O-acetylglucosaminyltransferase activity
Rattus norvegicus, Gene Ontology annotations

Catalysis of the reaction: UDP-N-acetyl-D-glucosamine + [protein]-L-serine = UDP + [protein]-3-O-(N-acetyl-D-glucosaminyl)-L-serine, or UDP-N-acetyl-D-glucosamine + [protein]-L-threonine = UDP + [protein]-3-O-(N-acetyl-D-glucosaminyl)-L-threonine.

Identifier: GO:0097363
Synonyms: O-GlcNAc transferase; O-linked N-acetylglucosaminyltransferase; OGTase; protein O-GlcNAc transferase activity; UDP-N-acetyl-D-glucosamine:protein-O-beta-N-acetyl-D-glucosaminyl transferase
Parent terms: is a acetylglucosaminyltransferase activity; is a catalytic activity, acting on a protein
Aspect: molecular function
Evidence codes: EXP inferred from experiment; IBA biological aspect of ancestor; IDA direct assay; IEA electronic annotation; ISO sequence orthology; ISS sequence or structural similarity

Genes annotated directly (3):
- Eogt (EGF domain specific O-linked N-acetylglucosamine transferase): enables, IEA; ISS; IBA; ISO
- Ogt (O-linked N-acetylglucosamine (GlcNAc) transferase): enables, IDA PMID:10542233; EXP PMID:24995978; IDA PMID:9083067; IEA; 3 more
- Pomgnt2 (protein O-linked mannose N-acetylglucosaminyltransferase 2 (beta 1,4-)): enables, IBA; ISO
